Organism: Homo sapiens
Source: TFLink, small-scale evidence

Targets (2):
- MMP9 (matrix metallopeptidase 9): inferred by curator [TRRUST]; PMID 19724058, 29087512
- MYL9 (myosin light chain 9): inferred by curator [TRRUST]; PMID 19724058, 29087512

Transcription factor: CD8A (CD8 subunit alpha)
